Organism: Homo sapiens
Source: DGIdb

Targets (15):
- COMT (catechol-O-methyltransferase): PharmGKB
- EPB41 (erythrocyte membrane protein band 4.1): PharmGKB
- DRD1 (dopamine receptor D1): PharmGKB
- SLC6A2 (solute carrier family 6 member 2): inhibitor; ChEMBL, GuideToPharmacology, TEND, TTD, TdgClinicalTrial
- PRL (prolactin): NCI
- SLC6A3 (solute carrier family 6 member 3): inhibitor; ChEMBL, GuideToPharmacology, TEND, TdgClinicalTrial
- SLC6A4 (solute carrier family 6 member 4): TTD
- JUN (Jun proto-oncogene, AP-1 transcription factor subunit): DTC
- SLC18A2 (solute carrier family 18 member A2): PharmGKB
- DBH (dopamine beta-hydroxylase): PharmGKB
- ACE (angiotensin I converting enzyme): PharmGKB
- APOE (apolipoprotein E): PharmGKB
- GALR1 (galanin receptor 1): PharmGKB
- FKBP5 (FKBP prolyl isomerase 5): PharmGKB
- SACM1L (SAC1 like phosphatidylinositide phosphatase): PharmGKB

Compound: BUPROPION HYDROCHLORIDE
